GO term: positive regulation of hematopoietic stem cell differentiation
Species: Bos taurus
Database: Gene Ontology annotations
Description: Any process that activates or increases the frequency, rate or extent of hematopoietic stem cell differentiation.
Identifier: GO:1902038
Synonyms: positive regulation of haematopoietic stem cell differentiation; positive regulation of haemopoietic stem cell differentiation; positive regulation of hemopoietic stem cell differentiation; up regulation of haematopoietic stem cell differentiation; up regulation of haemopoietic stem cell differentiation; up regulation of hematopoietic stem cell differentiation
Parent terms: is a positive regulation of hematopoietic progenitor cell differentiation; is a regulation of hematopoietic stem cell differentiation; is a positive regulation of stem cell differentiation
Regulates: positively regulates hematopoietic stem cell differentiation
Aspect: biological process
Evidence codes: IEA electronic annotation

Genes annotated directly (1):
- FOXC1 (forkhead box C1): involved in, IEA
